microRNA set: 3'-tRNA processing endoribonuclease activity (GO:0042781)
Species: Homo sapiens
Database: miEAA, GO Annotations indirect mature

microRNAs (7):
hsa-miR-93-5p, hsa-miR-16-5p, hsa-miR-183-5p, hsa-miR-615-3p, hsa-miR-484, hsa-miR-877-3p, hsa-miR-92a-3p
